# neuron cell-cell adhesion

Organism: Drosophila melanogaster
Source: Gene Ontology annotations
Aspect: biological process
Evidence codes: IBA biological aspect of ancestor; IMP mutant phenotype

The attachment of a neuron to another cell via adhesion molecules.

Genes annotated directly (2):
- Nrg (Neuroglian): involved in, IMP PMID:1693086
- bdl (borderless): involved in, IMP PMID:24174674

Genes annotated directly: involved in, IBA (4):
- Nlg1 (Neuroligin 1)
- Nlg2 (Neuroligin 2)
- Nlg3 (Neuroligin 3)
- Nlg4 (Neuroligin 4)

Identifier: GO:0007158
Synonyms: neuron adhesion; neuronal cell adhesion
Parent terms: is a cell-cell adhesion
